Gene set: leukemia, myeloid, chronic-phase
Species: Homo sapiens
Database: Harmonizome dataset GAD Gene-Disease Associations
Set type: disease
Association: gene-disease associations curated from genetic association studies
Measurement: genetic association by data aggregation from genome-wide association and other genetic association studies

Genes (15):
RPA3, CYP3A5, LIG1, RPA1, RAD23B, ERCC2, SLCO1B3, SLC22A1, XPC, ERCC8, CCDC170, ABCC2, ABCB1, XPA, ABCG2
